microRNA set: AADAT
Species: Homo sapiens
Database: miEAA, miRTarBase mature

microRNAs (2):
hsa-miR-103a-3p hsa-miR-16-5p
